carbachol
Homo sapiens, DSigDB

Evidence: ChEMBL activity

Targets (2):
- P2RY2 (purinergic receptor P2Y2)
- CHRM1 (cholinergic receptor muscarinic 1)
